Organism: Homo sapiens
Source: Enrichr library ChEA 2022
Set type: target genes near binding peaks of a transcription factor in ChIP experiments
Resource: https://maayanlab.cloud/chea3/

Genes (1617):
AAGAB, AAK1, AATF, ABCC1, ABCD2, ABCD3, ABHD10, ABHD12, ABHD12B, ABHD3, ACAD10, ACADS, ACBD5, ACBD6, ACOT7, ACP2, ACP6, ACSS1, ACTG1, ACTG2, ACTN4, ACTR3, ADAD2, ADAMTS17, ADARB1,
ADCK1, ADD3, ADH6, ADORA3, ADSL, AEBP1, AEBP2, AFG2B, AFP, AGBL5, AGFG1, AGPAT1, AGTRAP, AHDC1, AKAP13, AKAP5, AKIRIN2, AKNA, AKR1A1, ALDH1L2, ALDH4A1, ALG14, ALG1L2, ALG2, ALKBH1,
ALOXE3, ALPK1, AMFR, AMIGO1, AMN1, AMOTL1, AMPD3, AMZ2, ANGEL2, ANKRD1, ANKRD11, ANKRD39, ANKRD40, ANKRD44, ANXA1, AP2A1, AP3B2, AP3M1, AP3M2, APBB1IP, APEX1, APOBEC2, APOL3, APPL2, AQP1,
AQP11, ARAP2, ARFGAP1, ARFGAP2, ARHGAP12, ARHGAP15, ARHGAP25, ARHGAP29, ARHGAP31, ARHGDIB, ARHGEF12, ARHGEF3, ARHGEF6, ARID1A, ARID3B, ARID5A, ARIH2, ARL14, ARL3, ARL6IP1, ARL6IP5, ARMC5, ARMC6, ARMC8, ARPC2,
ARPP21, ARRDC4, ARSF, ARSG, ARV1, ASCL1, ASPH, ASPM, ASPRV1, ATF6, ATG16L1, ATG4C, ATL1, ATL2, ATN1, ATP1A4, ATP2A3, ATP6V1G3, ATXN1, ATXN1L, ATXN2L, ATXN7L1, AVP, AVPR1B, AXIN2,
B2M, B3GALNT2, B3GALT2, B3GNT8, B4GALNT3, B4GALT6, BAG3, BAHCC1, BANP, BCAT1, BCKDHB, BCL11B, BCL2, BCL6, BCL7B, BCR, BHLHE41, BIRC2, BIRC3, BLK, BRD7, BRIP1, BRWD1, BSG, BTG1,
BTG2, BTN3A3, BTRC, BUB1, BUB3, C1QBP, C1QTNF6, C5, C9, CA12, CA14, CAB39L, CABIN1, CACYBP, CALM1, CALM2, CALR, CAMK2G, CAMK4, CAMSAP1, CAMTA1, CAPG, CAPRIN2, CAPSL, CAPZB,
CASD1, CASP12, CASP8, CASQ2, CBX5, CCDC127, CCDC150, CCDC33, CCDC43, CCDC57, CCDC69, CCDC81, CCDC86, CCDC88C, CCDC97, CCL1, CCL17, CCL22, CCL24, CCL5, CCM2, CCNA2, CCND2, CCNE2, CCNH,
CCNI, CCNJL, CCR7, CCR9, CCT5, CD180, CD1A, CD1B, CD1C, CD1E, CD2, CD226, CD247, CD248, CD28, CD2AP, CD300A, CD38, CD3D, CD3E, CD4, CD48, CD52, CD58, CD69,
CD82, CD84, CD8A, CD8B, CD9, CD99, CD99L2, CDC42BPA, CDC42EP4, CDC42SE2, CDHR1, CDK5RAP3, CDKL1, CDKL4, CDKN1A, CDKN2B, CDNF, CEACAM19, CEBPB, CELF2, CEP170, CEP63, CFAP263, CFL1, CFL2,
CHD3, CHIA, CHMP4B, CHRM1, CHRNA2, CHRNA6, CHST12, CHST8, CIMAP1A, CLCC1, CLDN5, CLDN9, CLEC4A, CLIP3, CLK3, CLNK, CLPB, CLPTM1, CNBP, CNNM3, CNOT6L, COG1, COG6, COL12A1, COL18A1,
COL25A1, COL6A3, COMMD1, COMMD4, COPB1, COQ7, COX16, CPA1, CPEB4, CPNE2, CPOX, CPSF3, CPSF4L, CPSF6, CPT2, CPVL, CR2, CRBN, CREB1, CREBL2, CREG1, CRIP1, CRISPLD2, CRKL, CROCC,
CRTAC1, CRY1, CRYBB1, CRYGD, CRYGN, CSF3, CSF3R, CSNK1G3, CSRNP2, CST11, CST3, CST5, CTDP1, CTDSPL, CTDSPL2, CTR9, CTSH, CUX1, CX3CR1, CXCL17, CXCL2, CXCL3, CYFIP2, CYLD, CYP27B1,
CYP2R1, CYP2W1, CYP3A5, CYTH4, CYTIP, CYTL1, D2HGDH, DAD1, DAPK2, DBF4B, DBR1, DCAF7, DCLK3, DCP1A, DCTN6, DDIT4, DDOST, DDX11, DDX20, DDX23, DDX24, DDX4, DDX41, DDX49, DEFB1,
DEFB103A, DEFB129, DEFB4A, DEGS1, DEK, DENND2D, DERA, DGCR6L, DGKA, DHCR24, DHH, DHRS7B, DIS3L, DIXDC1, DLG4, DLGAP4, DLL1, DMBT1, DNMBP, DNTT, DOC2B, DOCK11, DOCK9, DOLK, DOLPP1,
DPEP1, DPF3, DRC10, DRC4, DRC8, DRD4, DRG1, DSC3, DTL, DTX2, DUS3L, DUSP10, DUSP2, DUSP22, DUSP6, DUX4, DYNC2H1, DYNLRB1, DYRK1A, DYRK2, E2F2, EAPP, EBAG9, EBF4, EBP,
ECD, ECH1, ECHDC1, ECHDC2, ECSIT, EDEM1, EDEM2, EDEM3, EEIG1, EFHD2, EFNA1, EFNA4, EFR3A, EGLN3, EIF2AK3, EIF2B2, EIF2S2, EIF3M, EIF4G1, EIF5A, ELF1, ELF4, ELFN2, ELMO2, ELOVL6,
EML5, EMP3, ENC1, ENG, ENPP2, ENPP5, ENTPD2, EP400, EPB41, EPHA2, EPHA4, EPHX2, EPM2AIP1, EPS8, EPSTI1, ERAP2, ERC1, ERGIC1, ERRFI1, ESYT2, ETNK1, ETS1, ETV3, EVI2B, EVI5L,
EVL, EXOSC1, EXOSC7, EZR, FABP9, FADS2, FAM110C, FAM111A, FAM117A, FAM117B, FAM120AOS, FAM124B, FAM149A, FAM167B, FAM168A, FAM20B, FAM53B, FANCD2, FAR2, FBLN2, FBXL12, FBXL4, FBXL5, FBXO11, FBXO43,
FBXW8, FCGBP, FCGR1A, FCGR2A, FDPS, FER, FFAR1, FFAR2, FGD4, FGFBP1, FGFBP2, FGR, FIGNL2, FILIP1L, FIS1, FITM1, FKBP1A, FKBP1B, FKBP5, FLCN, FLI1, FLNB, FLOT1, FLT3, FMN1,
FMNL1, FNDC3A, FNDC5, FOS, FOXC1, FOXD4, FOXD4L3, FOXD4L4, FOXD4L6, FOXO3, FOXP1, FRG2, FRZB, FSCB, FSIP1, FTH1, FUCA2, FUNDC2, FXR2, FZR1, GABARAP, GAL, GAL3ST2, GALE, GALNT12,
GALNT6, GAS1, GAS6, GATA2, GATA6, GBP3, GBP4, GCH1, GDAP1, GDF2, GDF7, GEMIN4, GFI1, GGA1, GGA2, GIMAP6, GLG1, GLIPR1L2, GLRX, GLRX3, GLS, GLUL, GLYAT, GM2A, GMFB,
GMPR, GNA15, GNAI1, GNAQ, GNL1, GNLY, GOLGA5, GOLGA7B, GOLGA8A, GOLPH3, GOPC, GPATCH1, GPBP1, GPD2, GPN2, GPR17, GPR171, GPR183, GPR25, GPRC5A, GPSM2, GRAP2, GRK5, GRK6, GRPEL2,
GSPT1, GSR, GSTA4, GSTK1, GTF2I, GTF2IRD1, GTF3A, GTF3C2, GTPBP8, GUCA1C, GUF1, GUK1, HAAO, HADHA, HAS3, HAUS6, HAVCR2, HBD, HBEGF, HBS1L, HCK, HDAC7, HDGF, HEATR5B, HECA,
HELB, HERPUD1, HES1, HES4, HES7, HHIP, HIC2, HINT1, HIPK1, HIRA, HIVEP1, HIVEP2, HIVEP3, HKDC1, HLA-C, HMGA2, HMGCS2, HMOX2, HNRNPH1, HNRNPL, HOMEZ, HOXA7, HOXB2, HOXC13, HPD,
HPGD, HPS4, HPS5, HPS6, HPSE, HRH2, HS3ST1, HSD17B12, HSD3B1, HSDL2, HSPA14, HSPA6, HSPB1, HSPH1, HYOU1, ICAM5, ID2, IDS, IER5, IFI16, IFIT3, IFIT5, IFNAR1, IFNGR1, IFRD1,
IGF2R, IGFBP3, IGSF3, IGSF9B, IKZF1, IKZF2, IKZF5, IL12RB1, IL16, IL17D, IL17F, IL17RA, IL17RE, IL18R1, IL1RAP, IL1RN, IL21R, IL23R, IL26, IL2RA, IL3, IL32, IL33R, IL6R, ILF2,
IMMT, ING2, INO80, INPP1, INSIG1, INSL6, INTS1, INTS6, IQGAP2, IRAK1BP1, IRF2BP2, IRX2, IRX5, ITGA4, ITGA6, ITGAE, ITGAX, ITGB2, ITLN2, ITM2C, ITPKB, ITPR2, ITPR3, ITSN2, IVNS1ABP,
JAK2, JAM3, JARID2, JKAMP, KAT2B, KCNC3, KCNH3, KCNJ10, KCNK3, KCNN3, KCNQ1, KCNQ4, KDM1A, KDM2A, KDM2B, KDM5B, KDM6B, KIAA0232, KIAA0408, KIF21B, KIF22, KIF3B, KIF3C, KLC2, KLHDC4,
KLHDC7B, KLHL28, KLHL29, KLHL3, KLHL9, KLRD1, KRCC1, KREMEN1, KRT71, KRT74, KRT8, KRT80, KRTAP10-10, KRTAP9-9, KTN1, LAIR1, LAMA3, LAMP1, LAMP3, LAPTM5, LARS2, LAX1, LBH, LCLAT1, LCNL1,
LCOR, LCP1, LCP2, LDHB, LEO1, LEPROTL1, LETM2, LFNG, LGALS8, LGR6, LHX6, LIG4, LIPA, LIPT2, LMBR1L, LMTK2, LOXL4, LPCAT1, LPCAT2, LPIN1, LPXN, LRCH1, LRIG2, LRRC2, LRRC37A,
LRRC37A3, LRTOMT, LSM11, LTA, LTA4H, LY6E, LY9, M6PR, MAK16, MAL, MAML3, MAMLD1, MAN1A1, MAN2A1, MAP1A, MAP1S, MAP2K5, MAP3K12, MAP3K2, MAP3K5, MAP3K8, MAP4K4, MAP4K5, MAPDA, MAPKAPK3,
MAPRE2, MAPRE3, MARCKS, MARK4, MAS1L, MAVS, MBD3L3, MBNL2, MBOAT7, MCCC2, MCF2L, MCFD2, MCM3, MCOLN3, MDM4, ME2, ME3, MED13, MED28, METAP1, METTL13, METTL3, MEX3C, MFGE8, MFHAS1,
MFNG, MGAT1, MGAT5, MGLL, MICA, MID1IP1, MINK1, MIXL1, MLLT3, MLXIP, MMADHC, MMEL1, MMP23B, MN1, MNDA, MNT, MORN3, MPPED2, MREG, MRPL1, MRPL16, MRPL17, MRPL42, MRPL45, MRPL52,
MRPS23, MRPS25, MRPS31, MSI2, MTA1, MTA3, MTDH, MTFR1, MTHFD1L, MTHFSD, MTM1, MTMR3, MTOR, MUC20, MVP, MX2, MYB, MYLIP, MYNN, MYO1F, MYO1G, MYPOP, NAF1, NANP, NASP,
NAT10, NAT14, NBEAL2, NCF4, NCKAP5, NDFIP1, NDUFA5, NDUFV1, NEIL2, NEK1, NEK10, NEK2, NEK3, NEURL3, NEURL4, NF2, NFATC3, NFE2, NFS1, NHLH1, NIF3L1, NIN, NINJ2, NINL, NIPSNAP1,
NLK, NMT2, NMUR1, NOD1, NOP58, NOSIP, NOTCH1, NPAS4, NPC1, NPHP1, NPM2, NPTX2, NR3C1, NR4A3, NRXN2, NSMCE1, NSUN6, NTSR1, NUBPL, NUCB2, NUDT9, NUP107, NUP210L, NUP50, NVL,
OAS1, OAS2, OBP2A, OGFOD2, OGFRL1, OGT, OLIG1, OPTN, OR10R2, OR10T2, OR2V2, OR4D1, OR4F21, OR4F29, OR4F3, OR7C1, OR8D4, ORAI1, ORAI3, ORMDL2, ORMDL3, OSBPL5, OSBPL9, OSGEPL1, OSM,
OTUB2, OVOL1, OXTR, PA2G4, PABPC1, PABPC4, PADI1, PAFAH2, PAN3, PAQR5, PAQR9, PARP11, PATL2, PATZ1, PAX7, PBLD, PBX4, PBXIP1, PCDHGA1, PCDHGC5, PCF11, PCGF1, PCSK1N, PDCD4, PDCD7,
PDCL, PDE4DIP, PDE8A, PDIA5, PDK2, PDXK, PDZD8, PELI1, PELI2, PEX19, PEX3, PGK1, PHF11, PHF19, PHF5A, PHF6, PHGDH, PHOSPHO1, PHYH, PI16, PIAS1, PIGZ, PIK3IP1, PIK3R1, PIK3R4,
PIK3R5, PIM1, PIM2, PIP5K1A, PITPNC1, PITRM1, PITX2, PKD1, PKIG, PLAC8, PLAG1, PLAU, PLCG1, PLCXD2, PLEKHA6, PLEKHB1, PLEKHB2, PLEKHM3, PLIN1, PLIN2, PLIN3, PLK3, PLN, PMF1, PNKD,
PNMA1, PNP, PODN, POLG, POLR2G, POR, POU2F1, PPA1, PPARD, PPM1A, PPP1R16B, PPP1R2, PPP1R3F, PPP1R3G, PPP2R5C, PPP3CC, PPT1, PRCC, PRG2, PRG4, PRKCQ, PRMT7, PRNP, PROCA1, PROX2,
PRP4K, PRPF38B, PRPH, PRPSAP2, PRR11, PRR7, PRRG4, PRSS54, PSAP, PSD4, PSMA4, PSMB2, PSMC3, PSMC4, PSMG4, PSPC1, PSTK, PTDSS2, PTGR2, PTMS, PTP4A2, PTPN12, PTPN2, PTPN4, PTPN7,
PTPRC, PTPRM, PTTG1IP, PURB, PVRIG, PYGO1, QPRT, RAB11FIP1, RAB20, RAB5A, RAB8B, RAC2, RAD23B, RAD54L, RAG1, RAG2, RAP1GAP2, RAPGEF1, RAPGEF3, RASA2, RASAL1, RASAL3, RASGRF2, RASGRP1, RASGRP3,
RASSF2, RASSF3, RASSF4, RAVER1, RB1, RBM15, RBM17, RBM18, RBM26, RBM27, RBMS1, RBMS3, RCSD1, RDH11, RDH14, REC8, REEP3, RERE, RETNLB, REV3L, RFESD, RFFL, RGPD3, RGPD6, RGS1,
RGS12, RGS16, RGS2, RGSL1, RHBDD1, RHBDD2, RHCG, RHOA, RHOBTB1, RHOBTB3, RHOG, RHOH, RIC8B, RIN3, RIPK4, RMND5A, RNASE2, RNASE4, RNASE7, RNASET2, RNF10, RNF122, RNF139, RNF144A, RNF149,
RNF168, RNF181, RNF19B, RNF213, RNF215, RNF43, RNMT, ROR2, RORC, ROS1, RPA3, RPAP1, RPF1, RPL29, RPLP1, RPRD2, RPS6KL1, RPTOR, RPUSD4, RRAS2, RRBP1, RSAD1, RSL1D1, RSRC1, RTN4R,
RUMY1, RUMY2, RUMY4, RUNX1, RUNX3, S100A11, S100Z, S1PR2, S1PR4, SACK1F, SAMSN1, SASH3, SCAMP5, SCAND1, SCARF2, SCFD1, SCG3, SCGB1C1, SCN7A, SCN9A, SCNN1A, SCPEP1, SCT, SDC3, SDF2L1,
SDK1, SEC23IP, SEC31B, SELE, SELL, SELPLG, SEMA4D, SEMA7A, SENP5, SERPINB9, SERPIND1, SERPINE3, SERTAD3, SESN2, SFN, SFTPA2, SFXN3, SGMS1, SH2D1A, SH2D3C, SH2D4A, SH3BGR, SH3BGRL3, SH3BP2, SH3BP5,
SH3GL3, SH3TC1, SHISA5, SIDT1, SIK3, SIL1, SIRPG, SIVA1, SIX1, SLA, SLAIN2, SLAMF1, SLC12A4, SLC13A3, SLC15A3, SLC16A1, SLC16A11, SLC17A3, SLC1A4, SLC1A5, SLC22A14, SLC25A26, SLC25A3, SLC2A12, SLC2A6,
SLC2A8, SLC30A4, SLC31A1, SLC35A3, SLC35D1, SLC35E1, SLC36A4, SLC38A2, SLC38A6, SLC39A10, SLC39A2, SLC3A2, SLC40A1, SLC44A2, SLC44A4, SLC46A2, SLC4A4, SLC5A3, SLC6A20, SLC6A3, SLC7A5, SLC7A6, SLC9A9, SLCO4A1, SLFN11,
SLIT1, SMAD7, SMARCA2, SMARCA5, SMARCD3, SMC5, SMC6, SMG7, SMNDC1, SMPD3, SNAI2, SNAP29, SNED1, SNN, SNRNP70, SNRPB, SNTB2, SNUPN, SNW1, SNX10, SNX13, SNX16, SNX27, SOCS7, SORD,
SORL1, SP140L, SPACA5B, SPAG4, SPAG6, SPAG8, SPATS2, SPCS3, SPNS3, SPO11, SPOCD1, SPRED2, SPRR2F, SPRY1, SPTBN1, SQLE, SRCIN1, SRGN, SRP9, SRPK1, SSBP3, SSTR3, ST3GAL1, ST6GAL1, ST6GALNAC4,
STAG1, STAM, STAP1, STARD9, STAT1, STAT6, STK17B, STK38L, STK39, STK4, STK40, STMN1, STOM, STRA6, STX16, STXBP2, STXBP4, STXBP5, SULT4A1, SULT6B1, SUMF2, SUSD1, SYF2, SYNE2, SYNGR1,
SYNRG, TAC3, TACR1, TACR2, TAF4B, TAF5, TAF8, TAGLN, TAS2R14, TAS2R50, TATDN2, TBC1D10A, TBC1D19, TBC1D21, TBC1D22B, TBC1D2B, TBC1D3B, TBC1D3C, TBC1D3F, TBC1D3H, TBCA, TBK1, TBL1X, TCF7, TDRD1,
TDRKH, TEC, TECPR1, TECR, TET3, TEX9, TFAP2D, TFB2M, TFF3, TFRC, TGFBR1, THBS4, THEM4, THOC1, THOC2, THOC7, TIAM1, TIMM10, TIMM22, TIPE1, TIPIN, TJP1, TJP2, TKT, TLCD2,
TLE1, TLE6, TLR9, TLX3, TM2D1, TM9SF3, TMBIM1, TMED4, TMEM106B, TMEM107, TMEM123, TMEM140, TMEM154, TMEM167A, TMEM185B, TMEM186, TMEM207, TMEM229B, TMEM33, TMEM39A, TMEM41B, TMEM52, TMEM63A, TMEM72, TMF1,
TMIGD1, TMPRSS9, TMSB4X, TNF, TNFRSF10C, TNFRSF10D, TNFRSF14, TNFRSF19, TNFSF10, TNFSF15, TNIP1, TNNC2, TNPO2, TOM1, TOMM5, TOP2B, TOX2, TPM4, TRA2A, TRAF6, TRAM1, TRAT1, TREX1, TRIB1, TRIB2,
TRIM13, TRIM22, TRIM39, TRIM41, TRIM59, TRIO, TRIT1, TRPV5, TRPV6, TSC22D1, TSEN15, TSG101, TSHR, TSLIG1, TSPAN14, TSPAN5, TSPYL4, TTC13, TTC39B, TTC7B, TTC8, TTC9, TTF2, TTLL10, TTLL7,
TUBB1, TUBB3, TXLNB, TXNDC15, TXNIP, TXNRD1, TYW2, UBA5, UBAC2, UBASH3A, UBE2B, UBE2D3, UBE2J1, UBE2K, UBE2S, UBN1, UBQLN4, UBR1, UBR3, UBXN10, UCP3, UGT1A3, UGT1A5, ULK2, UMODL1,
UNC119, UNC13D, UNC45B, UNC5CL, USF1, USP3, USP32, USP33, USP40, USP7, UST, UTP18, UTP3, UVRAG, VAMP4, VANGL1, VAPA, VAX1, VCF1, VIM, VOPP1, VPREB1, VPS11, VPS13C, VPS33B,
VPS37A, WDR20, WDR35, WDR44, WDR74, WDR75, WDSUB1, WFS1, WIPI1, WNT10B, WNT3, WNT6, WNT9A, WWC3, XG, XPNPEP2, XYLT1, YLPM1, ZBED5, ZBTB10, ZBTB24, ZBTB25, ZBTB6, ZBTB7B, ZC3H13,
ZC3H15, ZC3H3, ZC3H7A, ZC3H8, ZC3HAV1L, ZCCHC2, ZCCHC3, ZEB1, ZEB2, ZFAND5, ZFP36, ZFP36L1, ZFPM1, ZMAT3, ZMYM5, ZMYND8, ZNF181, ZNF184, ZNF211, ZNF215, ZNF217, ZNF221, ZNF26, ZNF280D, ZNF326,
ZNF33B, ZNF367, ZNF382, ZNF397, ZNF414, ZNF43, ZNF44, ZNF441, ZNF444, ZNF45, ZNF496, ZNF526, ZNF552, ZNF557, ZNF592, ZNF607, ZNF611, ZNF639, ZNF652, ZNF662, ZNF665, ZNF669, ZNF670, ZNF683, ZNF691,
ZNF704, ZNF714, ZNF764, ZNF766, ZNF773, ZNF784, ZNF792, ZNF81, ZNF821, ZNF823, ZNF83, ZNF837, ZNF85, ZNHIT2, ZP1, ZSWIM5, ZYX

Gene list: GATA3 27048872 Chip-Seq THYMUS Human
Study: PMID:27048872
